# Nprl3 (nitrogen permease regulator-like 3)

Organism: Mus musculus
Source: TransmiR v3, ChIP-seq

Level 1: binding at a predicted promoter (74):
- mmu-mir-5100
- mmu-mir-6969
- mmu-mir-7086
- mmu-mir-7077
- mmu-mir-3073b
- mmu-mir-7671
- mmu-mir-505
- mmu-mir-704
- mmu-mir-3473d
- mmu-mir-6415
- mmu-mir-1948
- mmu-mir-5134
- mmu-mir-130a
- mmu-mir-3084-2
- mmu-mir-484
- mmu-mir-7001
- mmu-mir-24-1
- mmu-mir-23b
- mmu-mir-3969
- mmu-mir-6947
- mmu-mir-3079
- mmu-mir-12196
- mmu-mir-6995
- mmu-mir-3067
- mmu-mir-6349
- mmu-mir-7057
- mmu-mir-101a
- mmu-mir-7240
- mmu-mir-5121
- mmu-mir-27b
- mmu-mir-9768
- mmu-mir-204
- mmu-mir-292b
- mmu-mir-378a
- mmu-mir-3101
- mmu-mir-7650
- mmu-mir-1929
- mmu-mir-7078
- mmu-mir-1192
- mmu-mir-6936
- mmu-mir-7219
- mmu-mir-6392
- mmu-mir-12184
- mmu-mir-6965
- mmu-mir-7022
- mmu-mir-26b
- mmu-mir-1938
- mmu-mir-709
- mmu-mir-1981
- mmu-mir-7087
- mmu-mir-290b
- mmu-mir-28a
- mmu-mir-12201
- mmu-mir-1931
- mmu-mir-107
- mmu-mir-592
- mmu-mir-12185
- mmu-mir-7116
- mmu-mir-3968
- mmu-mir-6353
- mmu-mir-3473g
- mmu-mir-7684
- mmu-mir-7034
- mmu-mir-101b
- mmu-mir-6908
- mmu-mir-3082
- mmu-mir-211
- mmu-mir-12182
- mmu-mir-7212
- mmu-mir-101c
- mmu-mir-7664
- mmu-mir-1970c
- mmu-mir-3103
- mmu-mir-483

Level 2: binding at a promoter supported by high-throughput data (11):
- mmu-mir-6972
- mmu-mir-122
- mmu-mir-5104
- mmu-mir-6978
- mmu-mir-877
- mmu-mir-7019
- mmu-mir-21a
- mmu-mir-7668
- mmu-mir-5124a
- mmu-mir-7678
- mmu-mir-1968
